Organism: Homo sapiens
Source: Enrichr library Rare Diseases GeneRIF Gene Lists
Set type: genes associated with a disease
Resource: https://www.ncbi.nlm.nih.gov/gene/about-generif

Genes (128):
- HOXA9 (homeobox A9)
- ERG (ETS transcription factor ERG)
- IL3RA (interleukin 3 receptor subunit alpha)
- NRAS (NRAS proto-oncogene, GTPase)
- ASXL1 (ASXL transcriptional regulator 1)
- MIR155 (microRNA 155)
- RIPK3 (receptor interacting serine/threonine kinase 3)
- CSF3R (colony stimulating factor 3 receptor)
- RARA (retinoic acid receptor alpha)
- HHEX (hematopoietically expressed homeobox)
- IDH2 (isocitrate dehydrogenase (NADP(+)) 2)
- WT1 (WT1 transcription factor)
- DNMT3A (DNA methyltransferase 3 alpha)
- TET2 (tet methylcytosine dioxygenase 2)
- KIT (KIT proto-oncogene, receptor tyrosine kinase)
- ASXL2 (ASXL transcriptional regulator 2)
- CXCL12 (C-X-C motif chemokine ligand 12)
- LMO2 (LIM domain only 2)
- TNFSF10 (TNF superfamily member 10)
- CD33 (CD33 molecule)
- CALR (calreticulin)
- CHEK1 (checkpoint kinase 1)
- MIR182 (microRNA 182)
- ZBTB7A (zinc finger and BTB domain containing 7A)
- ABCB1 (ATP binding cassette subfamily B member 1)
- TAL1 (TAL bHLH transcription factor 1, erythroid differentiation factor)
- HOXA5 (homeobox A5)
- SPI1 (Spi-1 proto-oncogene)
- MIR181A1 (microRNA 181a-1)
- IL7R (interleukin 7 receptor)
- TRIB1 (tribbles pseudokinase 1)
- HOTAIRM1 (HOXA transcript antisense RNA, myeloid-specific 1)
- KDM1A (lysine demethylase 1A)
- ARID5B (AT-rich interaction domain 5B)
- MDM2 (MDM2 proto-oncogene)
- IL1B (interleukin 1 beta)
- HNRNPK (heterogeneous nuclear ribonucleoprotein K)
- BCL11A (BCL11 transcription factor A)
- MAPK14 (mitogen-activated protein kinase 14)
- IKZF1 (IKAROS family zinc finger 1)
- ETV6 (ETS variant transcription factor 6)
- MTOR (mechanistic target of rapamycin kinase)
- CBFB (core-binding factor subunit beta)
- KRAS (KRas proto-oncogene, GTPase)
- MCL1 (MCL1 apoptosis regulator, BCL2 family member)
- FLT3 (fms related receptor tyrosine kinase 3)
- BCL2 (BCL2 apoptosis regulator)
- FOXP3 (forkhead box P3)
- BCL2L11 (BCL2 like 11)
- PIK3CD (phosphatidylinositol-4,5-bisphosphate 3-kinase catalytic subunit delta)
- STAT3 (signal transducer and activator of transcription 3)
- CBFA2T3 (CBFA2/RUNX1 partner transcriptional co-repressor 3)
- AFF1 (ALF transcription elongation factor 1)
- FLT3LG (fms related receptor tyrosine kinase 3 ligand)
- VEGFA (vascular endothelial growth factor A)
- IDH1 (isocitrate dehydrogenase (NADP(+)) 1)
- NUDT15 (nudix hydrolase 15)
- PRDM16 (PR/SET domain 16)
- CDKN1B (cyclin dependent kinase inhibitor 1B)
- GLIS2 (GLIS family zinc finger 2)
- SF3B1 (splicing factor 3b subunit 1)
- CASP8 (caspase 8)
- CTNNB1 (catenin beta 1)
- ZNF521 (zinc finger protein 521)
- MIR9-1 (microRNA 9-1)
- PTPN11 (protein tyrosine phosphatase non-receptor type 11)
- IGF1R (insulin like growth factor 1 receptor)
- HIF1A (hypoxia inducible factor 1 subunit alpha)
- MECOM (MDS1 and EVI1 complex locus)
- TET1 (tet methylcytosine dioxygenase 1)
- MIR34B (microRNA 34b)
- NOTCH3 (notch receptor 3)
- KMT2A (lysine methyltransferase 2A)
- CRLF2 (cytokine receptor like factor 2)
- BTG1 (BTG anti-proliferation factor 1)
- ABCC4 (ATP binding cassette subfamily C member 4 (PEL blood group))
- NOTCH1 (notch receptor 1)
- TP53 (tumor protein p53)
- IL2RA (interleukin 2 receptor subunit alpha)
- PAX5 (paired box 5)
- NPM1 (nucleophosmin 1)
- MTHFR (methylenetetrahydrofolate reductase)
- MLLT3 (MLLT3 super elongation complex subunit)
- GATA2 (GATA binding protein 2)
- GATA1 (GATA binding protein 1)
- MIR22 (microRNA 22)
- U2AF1 (U2 small nuclear RNA auxiliary factor 1)
- RUNX1T1 (RUNX1 partner transcriptional co-repressor 1)
- PDCD1 (programmed cell death 1)
- NUP98 (nucleoporin 98 and 96 precursor)
- AKT1 (AKT serine/threonine kinase 1)
- ATM (ATM serine/threonine kinase)
- DUX4 (double homeobox 4)
- INPP4B (inositol polyphosphate-4-phosphatase type II B)
- CDKN2B (cyclin dependent kinase inhibitor 2B)
- HAVCR2 (hepatitis A virus cellular receptor 2)
- ZNF384 (zinc finger protein 384)
- BCR (BCR activator of RhoGEF and GTPase)
- RUNX1 (RUNX family transcription factor 1)
- ABL1 (ABL proto-oncogene 1, non-receptor tyrosine kinase)
- MEIS1 (Meis homeobox 1)
- CDKN2A (cyclin dependent kinase inhibitor 2A)
- KLF4 (KLF transcription factor 4)
- MN1 (MN1 proto-oncogene, transcriptional regulator)
- TERT (telomerase reverse transcriptase)
- CREB1 (cAMP responsive element binding protein 1)
- ABCG2 (ATP binding cassette subfamily G member 2 (JR blood group))
- NFE2L2 (NFE2 like bZIP transcription factor 2)
- CD274 (CD274 molecule)
- BAALC (BAALC binder of MAP3K1 and KLF4)
- STAT5A (signal transducer and activator of transcription 5A)
- RELA (RELA proto-oncogene, NF-kB subunit)
- PTEN (phosphatase and tensin homolog)
- ITGB3 (integrin subunit beta 3)
- EP300 (EP300 lysine acetyltransferase)
- JUN (Jun proto-oncogene, AP-1 transcription factor subunit)
- VDR (vitamin D receptor)
- DDX41 (DEAD-box helicase 41)
- MYC (MYC proto-oncogene, bHLH transcription factor)
- MIR29B1 (microRNA 29b-1)
- JAK2 (Janus kinase 2)
- EZH2 (enhancer of zeste 2 polycomb repressive complex 2 subunit)
- PML (PML nuclear body scaffold)
- DNMT1 (DNA methyltransferase 1)
- CXCR4 (C-X-C motif chemokine receptor 4)
- CDK6 (cyclin dependent kinase 6)
- HLA-C (major histocompatibility complex, class I, C)
- CEBPA (CCAAT enhancer binding protein alpha)

Gene list: Acute non lymphoblastic leukemia
